Organism: Danio rerio
Source: Gene Ontology annotations
Aspect: biological process
Evidence codes: IBA biological aspect of ancestor

Genes annotated directly (1):
- baiap3 (BAI1 associated protein 3): involved in, IBA

GO term: positive regulation of neurotransmitter secretion
Any process that activates or increases the frequency, rate or extent of the regulated release of a neurotransmitter.
Identifier: GO:0001956
Synonyms: up regulation of neurotransmitter secretion; up-regulation of neurotransmitter secretion; upregulation of neurotransmitter secretion
Parent terms: is a regulation of neurotransmitter secretion; is a positive regulation of synaptic transmission; is a positive regulation of neurotransmitter transport; is a positive regulation of secretion by cell
Regulates: positively regulates neurotransmitter secretion
